signaling receptor binding
Danio rerio, Gene Ontology annotations

Binding to one or more specific sites on a receptor molecule, a macromolecule that undergoes combination with a hormone, neurotransmitter, drug or intracellular messenger to initiate a change in cell function.

Identifier: GO:0005102
Parent terms: is a protein binding
Child terms with annotated genes: G protein-coupled receptor binding (111); Notch binding (13); patched binding (4); cytokine receptor binding (70); insulin receptor binding (9); insulin-like growth factor receptor binding (2); integrin binding (32); semaphorin receptor binding (28); receptor tyrosine kinase binding (25); receptor serine/threonine kinase binding (2); apolipoprotein receptor binding (1); immunoglobulin receptor binding (1); glutamate receptor binding (11); Toll-like receptor binding (3); neuropilin binding (16); neurexin family protein binding (11); MHC protein binding (3); CD4 receptor binding (3); peroxisome proliferator activated receptor binding (1); ephrin receptor binding (11); Roundabout binding (1); GABA receptor binding (4); hormone receptor binding (10); lipoprotein particle receptor binding (6); growth factor receptor binding (29); neuroligin family protein binding (4)
Aspect: molecular function
Further genes annotated only to more specific terms: 316
Evidence codes: IBA biological aspect of ancestor; IEA electronic annotation; IPI physical interaction

Genes annotated directly (2):
- wnt5b (wingless-type MMTV integration site family, member 5b): enables, IPI with ryk (has input ryk) PMID:20660632; IEA
- nrg1 (neuregulin 1): enables, IEA; IBA

Genes annotated directly: enables, IEA (53):
- tespa1 (thymocyte expressed, positive selection associated 1)
- rasa1a (RAS p21 protein activator (GTPase activating protein) 1a)
- si:ch73-335l21.1 (si:ch73-335l21.1)
- si:ch1073-406l10.2 (si:ch1073-406l10.2)
- wnt7ab (wingless-type MMTV integration site family, member 7Ab)
- itprid2 (ITPR interacting domain containing 2)
- map3k7 (mitogen-activated protein kinase kinase kinase 7)
- si:ch211-284e13.4 (si:ch211-284e13.4)
- agrp (agouti related neuropeptide)
- tyrobp (transmembrane immune signaling adaptor TYROBP)
- wnt1 (wingless-type MMTV integration site family, member 1)
- nrg2a (neuregulin 2a)
- lama2 (laminin subunit alpha 2)
- izumo1 (izumo sperm-egg fusion 1)
- wnt7bb (wingless-type MMTV integration site family, member 7Bb)
- ntf3 (neurotrophin 3)
- lta (lymphotoxin alpha (TNF superfamily, member 1))
- hcst (hematopoietic cell signal transducer)
- wnt10b (wingless-type MMTV integration site family, member 10b)
- itprid1 (ITPR interacting domain containing 1)
- asip1 (agouti signaling protein 1)
- wnt2 (wingless-type MMTV integration site family member 2)
- nrg2b (neuregulin 2b)
- lama3 (laminin subunit alpha 3)
- wnt4b (wingless-type MMTV integration site family, member 4b)
- mstnb (myostatin b)
- wnt4 (wingless-type MMTV integration site family, member 4)
- trdn (triadin)
- wnt16 (wingless-type MMTV integration site family, member 16)
- si:ch211-241e1.3 (si:ch211-241e1.3)
- wnt5a (wingless-type MMTV integration site family, member 5a)
- gba1 (glucosylceramidase beta 1)
- nrg3a (neuregulin 3a)
- ngfa (nerve growth factor a (beta polypeptide))
- wnt11f2 (wnt 11, family member 2)
- si:ch211-266g18.10 (si:ch211-266g18.10)
- wnt6b (wingless-type MMTV integration site family, member 6b)
- nrg3b (neuregulin 3b)
- ntf4 (neurotrophin 4)
- ngfb (nerve growth factor b (beta polypeptide))
- wnt8a (wingless-type MMTV integration site family, member 8a)
- nrip1b (nuclear receptor interacting protein 1b)
- slit3 (slit homolog 3 (Drosophila))
- wnt7ba (wingless-type MMTV integration site family, member 7Ba)
- fga (fibrinogen alpha chain)
- nrip1a (nuclear receptor interacting protein 1a)
- wnt10a (wingless-type MMTV integration site family, member 10a)
- irs1 (insulin receptor substrate 1)
- lama5 (laminin subunit alpha 5)
- pla2g1b (phospholipase A2, group IB (pancreas))
- rasa1b (RAS p21 protein activator (GTPase activating protein) 1b)
- bdnf (brain derived neurotrophic factor)
- wnt6a (wingless-type MMTV integration site family, member 6a)

Genes annotated directly: enables, IBA (36):
si:ch73-340m8.2, nxph2b, nxph2a, plg, cadm1a, ptk6a, cnpy4, ostn, si:ch211-246m6.5, pkd2, fyna, hgfa, ankrd13c, nherf1b, tenm4, caprin2, cnpy3, srms, pdzk1, frk, rspo1, nxph4, si:dkey-224b4.5, LOC563017, src,
nxph1, tenm1, wif1, blk, angptl2b, yes1, tenm3, nherf2, hck, fynb, srpx2
